cellular response to leucine starvation
Xenopus tropicalis, Gene Ontology annotations

Any process that results in a change in state or activity of a cell (in terms of movement, secretion, enzyme production, gene expression, etc.) as a result of deprivation of leucine.

Identifier: GO:1990253
Parent terms: is a cellular response to amino acid starvation
Aspect: biological process
Evidence codes: IBA biological aspect of ancestor

Genes annotated directly (3):
- sesn2 (sestrin 2): involved in, IBA
- sesn3 (sestrin 3): involved in, IBA
- sesn1 (sestrin 1): involved in, IBA
